Organism: Schizosaccharomyces pombe
Source: Gene Ontology annotations
Aspect: molecular function
Evidence codes: EXP inferred from experiment; IDA direct assay; IEA electronic annotation

Genes annotated directly (1):
- din1 (RNA NAD-cap (NAD-forming) hydrolase/RNA pyrophosphohydrolase Din1): enables, EXP PMID:28283058; IDA PMID:29601584; IEA

GO term: RNA NAD+-cap (NAD+-forming) hydrolase activity
Catalysis of the reaction: a 5'-end NAD+-phospho-ribonucleoside in mRNA + H2O = a 5'-end phospho-ribonucleoside in mRNA + H+ + NAD+.
Identifier: GO:0110152
Synonyms: RNA NAD-cap (NAD-forming) hydrolase activity
Parent terms: is a hydrolase activity, acting on acid anhydrides, in phosphorus-containing anhydrides; is a catalytic activity, acting on RNA
